Kinase: GRK6 (G protein-coupled receptor kinase 6)
Organism: Homo sapiens
Source: KEA3, PTMsigDB library
Content: substrates from PTMsigDB

Substrates (6):
- IGF1R (insulin like growth factor 1 receptor)
- ADRB2 (adrenoceptor beta 2)
- CXCR4 (C-X-C motif chemokine receptor 4)
- LTB4R (leukotriene B4 receptor)
- OCLN (occludin)
- GRK6 (G protein-coupled receptor kinase 6)
